# phosphatidylglycerol biosynthetic process

Organism: Xenopus laevis
Source: Gene Ontology annotations
Aspect: biological process
Evidence codes: IEA electronic annotation

The chemical reactions and pathways resulting in the formation of phosphatidylglycerols, any of a class of phospholipids in which the phosphatidyl group is esterified to the hydroxyl group of glycerol.

Genes annotated directly (1):
- pgs1.S (phosphatidylglycerophosphate synthase 1 S homeolog): acts upstream of or within, IEA

Identifier: GO:0006655
Synonyms: phosphatidylglycerol anabolism; phosphatidylglycerol biosynthesis; phosphatidylglycerol formation; phosphatidylglycerol synthesis
Parent terms: is a phosphatidylglycerol metabolic process; is a glycerophospholipid biosynthetic process
Child terms with annotated genes: cardiolipin biosynthetic process (1)
